HP_GENERALIZED_MUSCLE_WEAKNESS
Homo sapiens, MSigDB 2026.2.Hs, Human Phenotype Ontology

Generalized muscle weakness. Generalized weakness or decreased strength of the muscles, affecting both distal and proximal musculature. [https://orcid.org/0000-0002-0736-9199]

Exact source: HP:0003324

Members (122):
- AARS2 (alanyl-tRNA synthetase 2, mitochondrial)
- ABCB6 (ATP binding cassette subfamily B member 6 (LAN blood group))
- ACAD9 (acyl-CoA dehydrogenase family member 9)
- ACTA1 (actin alpha 1, skeletal muscle)
- ACY1 (aminoacylase 1)
- ADCY5 (adenylate cyclase 5)
- AGK (acylglycerol kinase)
- AIFM1 (apoptosis inducing factor mitochondria associated 1)
- ANG (angiogenin)
- ANXA11 (annexin A11)
- ATP13A2 (ATPase cation transporting 13A2)
- ATXN2 (ataxin 2)
- BAG3 (BAG cochaperone 3)
- CAPN3 (calpain 3)
- CAVIN1 (caveolae associated protein 1)
- CCND1 (cyclin D1)
- CCNF (cyclin F)
- CFAP410 (cilia and flagella associated protein 410)
- CHCHD10 (coiled-coil-helix-coiled-coil-helix domain containing 10)
- CHMP2B (charged multivesicular body protein 2B)
- CHRNA1 (cholinergic receptor nicotinic alpha 1 subunit)
- CHRND (cholinergic receptor nicotinic delta subunit)
- CLCNKB (chloride voltage-gated channel Kb)
- COA8 (cytochrome c oxidase assembly factor 8)
- COL12A1 (collagen type XII alpha 1 chain)
- COL13A1 (collagen type XIII alpha 1 chain)
- COL6A1 (collagen type VI alpha 1 chain)
- COL6A2 (collagen type VI alpha 2 chain)
- COL6A3 (collagen type VI alpha 3 chain)
- COLQ (collagen like tail subunit of asymmetric acetylcholinesterase)
- CRPPA (CDP-L-ribitol pyrophosphorylase A)
- DAO (D-amino acid oxidase)
- DCTN1 (dynactin subunit 1)
- DMD (dystrophin)
- DNAJB6 (DnaJ heat shock protein family (Hsp40) member B6)
- DSE (dermatan sulfate epimerase)
- ERBB4 (erb-b2 receptor tyrosine kinase 4)
- EXOSC9 (exosome component 9)
- FGF23 (fibroblast growth factor 23)
- FIG4 (FIG4 phosphoinositide 5-phosphatase)
- FKRP (fukutin related protein)
- FKTN (fukutin)
- FUS (FUS DNA/RNA binding protein)
- FXYD2 (FXYD domain containing ion transport regulator 2)
- GAA (alpha glucosidase)
- GLE1 (GLE1 RNA export mediator)
- GLT8D1 (glycosyltransferase 8 domain containing 1)
- HACD1 (3-hydroxyacyl-CoA dehydratase 1)
- HADHA (hydroxyacyl-CoA dehydrogenase trifunctional multienzyme complex subunit alpha)
- HADHB (hydroxyacyl-CoA dehydrogenase trifunctional multienzyme complex subunit beta)
- HNRNPA1 (heterogeneous nuclear ribonucleoprotein A1)
- HTT (huntingtin)
- IBA57 (iron-sulfur cluster assembly factor IBA57)
- ITGA7 (integrin subunit alpha 7)
- KCNJ1 (potassium inwardly rectifying channel subfamily J member 1)
- KLHL41 (kelch like family member 41)
- LAMB2 (laminin subunit beta 2)
- LDB3 (LIM domain binding 3)
- LMOD3 (leiomodin 3)
- LRP12 (LDL receptor related protein 12)
- MAP3K20 (mitogen-activated protein kinase kinase kinase 20)
- MATR3 (matrin 3)
- MDGA2 (MAM domain containing glycosylphosphatidylinositol anchor 2)
- MEGF10 (multiple EGF like domains 10)
- MEN1 (menin 1)
- MORC2 (MORC family CW-type zinc finger 2)
- MTM1 (myotubularin 1)
- MUSK (muscle associated receptor tyrosine kinase)
- MYH2 (myosin heavy chain 2)
- MYH7 (myosin heavy chain 7)
- MYL1 (myosin light chain 1)
- MYL2 (myosin light chain 2)
- NEB (nebulin)
- NEFH (neurofilament heavy chain)
- NEK1 (NIMA related kinase 1)
- OPTN (optineurin)
- ORAI1 (ORAI calcium release-activated calcium modulator 1)
- PFN1 (profilin 1)
- PIGN (phosphatidylinositol glycan anchor biosynthesis class N)
- PLA2G6 (phospholipase A2 group VI)
- PLEC (plectin)
- PLOD1 (procollagen-lysine,2-oxoglutarate 5-dioxygenase 1)
- PNKD (PNKD metallo-beta-lactamase domain containing)
- POLG (DNA polymerase gamma, catalytic subunit)
- POMGNT1 (protein O-linked mannose N-acetylglucosaminyltransferase 1 (beta 1,2-))
- POMT1 (protein O-mannosyltransferase 1)
- POMT2 (protein O-mannosyltransferase 2)
- PRPH (peripherin)
- PRRT2 (proline rich transmembrane protein 2)
- RANBP2 (RAN binding protein 2)
- RAPSN (receptor associated protein of the synapse)
- RNU12 (RNA, U12 small nuclear)
- RYR1 (ryanodine receptor 1)
- SCN4A (sodium voltage-gated channel alpha subunit 4)
- SDHA (succinate dehydrogenase complex flavoprotein subunit A)
- SDHAF1 (succinate dehydrogenase complex assembly factor 1)
- SDHB (succinate dehydrogenase complex iron sulfur subunit B)
- SDHD (succinate dehydrogenase complex subunit D)
- SELENON (selenoprotein N)
- SLC12A1 (solute carrier family 12 member 1)
- SLC12A3 (solute carrier family 12 member 3)
- SLC16A2 (solute carrier family 16 member 2)
- SLC25A4 (solute carrier family 25 member 4)
- SLC2A3 (solute carrier family 2 member 3)
- SLC52A3 (solute carrier family 52 member 3)
- SOD1 (superoxide dismutase 1)
- SPTLC1 (serine palmitoyltransferase long chain base subunit 1)
- SQSTM1 (sequestosome 1)
- TAF15 (TATA-box binding protein associated factor 15)
- TARDBP (TAR DNA binding protein)
- TBK1 (TANK binding kinase 1)
- TPM2 (tropomyosin 2)
- TPM3 (tropomyosin 3)
- TREM2 (triggering receptor expressed on myeloid cells 2)
- TTN (titin)
- TWNK (twinkle mtDNA helicase)
- UBA1 (ubiquitin like modifier activating enzyme 1)
- UBQLN2 (ubiquilin 2)
- UNC13A (unc-13 homolog A)
- VAPB (VAMP associated protein B and C)
- VCP (valosin containing protein)
- YY1 (YY1 transcription factor)
